Organism: Homo sapiens
Source: Probes & Drugs

Targets (5):
- CTSB (cathepsin B): biochemical pActivity 4.57
- LEF: biochemical pActivity 5.51
- CTRB1 (chymotrypsinogen B1): biochemical pActivity 4.04
- ELANE (elastase, neutrophil expressed): biochemical pActivity 5.17
- KLKB1 (kallikrein B1): biochemical pActivity 4.17

Compound: PD119457
